Organism: Homo sapiens
Source: Harmonizome dataset TargetScan Predicted Nonconserved microRNA Targets
Set type: microRNA
Association: target gene-microRNA associations predicted using nonconserved miRNA seed sequences
Measurement: association by computational motif search

Genes (249):
CLUL1, ZNF276, ESCO2, CEP164, LPA, PCDHB4, ZNF277, LCORL, KRTAP4-7, TSEN34, UGT2B10, ZNF711, GABRR1, CPA3, DMRT3, SMYD2, CREG2, TEX2, HSD17B11, FRMD3, HEG1, ZNF250, PLIN2, CCNJ, C17orf100,
SRPX, HADHB, MRRF, HFM1, HAS3, USP34, BRIP1, PPTC7, IRF8, CARINH, KBTBD6, STAG1, OSR2, HABP4, MALT1, DAD1, CD83, FIGNL1, PARP1, LUM, BCO1, SLC1A3, PSMB2, ZNF333, SCAMP4,
FAM151B, SFRP4, BBOF1, PHF14, C5, CCDC175, STOM, ZNF684, EMC3, FLT4, SLC25A40, CNP, GRM5, MIOS, SGMS1, ATP6V1C1, CERCAM, LYN, RHOXF1, NR2C2AP, TBC1D2B, ZFP90, COX10, LYRM1, TCIM,
PTH, CYP4V2, ACTR8, TMPRSS11A, CXCL6, ILF3, MYO5C, PDE3B, NMUR2, SETD5, VAMP3, MFAP3L, POLE4, CEP85L, CSF1, DLEC1, CBFB, ABHD10, PRR18, PSG1, THBS2, IFNAR2, USB1, SNIP1, LAGE3,
RYR2, ERCC4, CHDH, NAGK, COX8C, WEE1, ALKBH4, DEK, SLC25A48, MXD3, GNPTAB, CEP70, NRBP2, SYT16, KRT23, ZNF543, CDC42BPA, AIG1, TMOD2, HIP1R, FKBP5, MCM7, CASP8, DPYD, ZNF74,
EZH1, INSYN2B, ZNF831, PIKFYVE, CTAGE9, CLXN, CNTNAP3, CNTNAP3B, SCLT1, PXDN, MAP10, ZMYND11, ICMT, PIGM, NETO1, PLA2G5, CTAGE6, CTAGE4, ULBP2, PSG3, TOPORS, RDH11, ZNF80, ESR1, QDPR,
TMTC1, ATP12A, BEST3, APRG1, GORASP2, KLLN, MMAA, RAB32, CTSK, FAM216B, AHI1, RIT1, KDM5B, ZNF709, VCPKMT, PAG1, LAP3, MPV17L, CCDC32, SRGAP2, PDZD11, CYS1, H2BC5, STARD8, MPP7,
GABRA1, CNTN3, UTS2B, ANTXR2, AHCTF1, PLEKHA2, UFD1, SYT10, PCDH20, SOD2, ALG6, DIPK1C, MYOZ2, MSTO1, CAAP1, ZBTB41, NCEH1, NRG1, AGTPBP1, SDHAF2, ZBTB38, GALNT13, TNFRSF8, GOLM1, CALHM5,
WWP2, DERL1, BTBD10, NALF1, CCP110, TNF, JOSD1, SLC43A3, RAC2, TLR4, RFXAP, COL8A2, AGFG1, GPATCH2, SYT15, SMIM8, RAG1, INTS6, FAM53A, STC2, HIGD1A, KLK7, KRT38, MFF, NIBAN3,
USP20, API5, ANGEL2, UCP3, PHKA1, NFE2L1, NFATC2IP, MAN1C1, SCCPDH, RPL36A, TM2D2, ZDHHC9, N4BP2L2, MCPH1, GSTA1, ATAD3C, DENND1B, MAGI3, ZNF460, SNX31, XRN1, GALNT16, NPFFR2, GJA1

Gene set: hsa-miR-519a
Link: http://www.targetscan.org/cgi-bin/targetscan/vert_70/targetscan.cgi?mirg=hsa-miR-519a
